negative regulation of protein folding
Aspergillus nidulans FGSC A4, Gene Ontology annotations

Any process that stops, prevents or reduces the frequency, rate or extent of protein folding.

Identifier: GO:1903333
Synonyms: down regulation of protein folding; down-regulation of protein folding; downregulation of protein folding
Parent terms: is a negative regulation of cellular process; is a regulation of protein folding
Regulates: negatively regulates protein folding
Aspect: biological process
Evidence codes: IEA electronic annotation

Genes annotated directly (1):
- ANIA_04561 (protein phnB): involved in, IEA
